Gene list: tmd
Species: Homo sapiens
Database: Harmonizome dataset GeneRIF Biological Term Annotations
Set type: biological term
Association: gene-biological term associations from literature-supported statements describing functions of genes
Measurement: association by literature curation

Genes (24):
- ADRB2 (adrenoceptor beta 2)
- ANKH (ANKH inorganic pyrophosphate transport regulator)
- APP (amyloid beta precursor protein)
- ASGR1 (asialoglycoprotein receptor 1)
- ESR1 (estrogen receptor 1)
- GATA1 (GATA binding protein 1)
- ITGAL (integrin subunit alpha L)
- ITGB3 (integrin subunit beta 3)
- KCNE2 (potassium voltage-gated channel subfamily E regulatory subunit 2)
- KCNQ1 (potassium voltage-gated channel subfamily Q member 1)
- KDR (kinase insert domain receptor)
- NOTCH1 (notch receptor 1)
- PDGFRA (platelet derived growth factor receptor alpha)
- PDGFRB (platelet derived growth factor receptor beta)
- PMEL (premelanosome protein)
- RAMP3 (receptor activity modifying protein 3)
- SDC1 (syndecan 1)
- SDC2 (syndecan 2)
- SDC3 (syndecan 3)
- SDC4 (syndecan 4)
- SLC19A1 (solute carrier family 19 member 1)
- SLC22A5 (solute carrier family 22 member 5)
- SLC6A1 (solute carrier family 6 member 1)
- TPH1 (tryptophan hydroxylase 1)
